Compounds and their targets, Probes & Drugs
Organism: Homo sapiens
Each line gives the genes, then the name.

TGR (biochemical pActivity 4.25) -> PD233679
TGR (biochemical pActivity 4.25); ALDH1A1 (biochemical pActivity 4.6) -> IDO1-IN-26
TGR (biochemical pActivity 4.25); ALDH1A1 (biochemical pActivity 5.65); LAP (biochemical pActivity 4.14) -> WAY-625332
TGR (biochemical pActivity 4.25); MAPT (biochemical pActivity 4.5); GAA (biochemical pActivity 4.3) -> WAY-323393
TGR (biochemical pActivity 4.25); TP53 (biochemical pActivity 5.85) -> PD227173
TGR (biochemical pActivity 4.25); UBE2N (biochemical pActivity 4.7) -> PD120575
TGR (biochemical pActivity 4.3) -> BPHP
TGR (biochemical pActivity 4.3) -> Napelline
TGR (biochemical pActivity 4.3) -> WAY-334283
TGR (biochemical pActivity 4.3) -> WAY-278214
TGR (biochemical pActivity 4.3) -> WAY-277762
TGR (biochemical pActivity 4.3) -> PD228708
TGR (biochemical pActivity 4.3) -> PD232152
TGR (biochemical pActivity 4.3); ALDH1A1 (biochemical pActivity 4.75) -> Methyl 9-decenoate
TGR (biochemical pActivity 4.3); AMPC (biochemical pActivity 4.35) -> WAY-331807
TGR (biochemical pActivity 4.3); AMPC (biochemical pActivity 5.15) -> NIFURTIMOX
TGR (biochemical pActivity 4.3); AMPC (biochemical pActivity 6.1) -> CB7993113
TGR (biochemical pActivity 4.3); AMPC (biochemical pActivity 6.2) -> ML041 Analog
TGR (biochemical pActivity 4.3); ATM (biochemical pActivity 4.5) -> PPIX (disodium)
TGR (biochemical pActivity 4.3); GAA (biochemical pActivity 4.55); POLB (biochemical pActivity 5.1) -> Lenticin
TGR (biochemical pActivity 4.3); KMT2A (biochemical pActivity 4.9); MEN1 (biochemical pActivity 4.9) -> WAY-325454
TGR (biochemical pActivity 4.3); MAPT (biochemical pActivity 4.75); TP53 (biochemical pActivity 4.7) -> WAY-332045
TGR (biochemical pActivity 4.3); PKM (biochemical pActivity 4.7) -> WAY-275373
TGR (biochemical pActivity 4.3); POL (biochemical pActivity 6.05); AMPC (biochemical pActivity 6.2) -> WAY-615571
TGR (biochemical pActivity 4.3); POLB (biochemical pActivity 4.6); FFP (biochemical pActivity 4.3) -> PD229511
TGR (biochemical pActivity 4.3); POLB (biochemical pActivity 6.5) -> PD233208
TGR (biochemical pActivity 4.3); RAB9A (biochemical pActivity 5.5) -> PD120747
TGR (biochemical pActivity 4.3); RECQL (biochemical pActivity 4.53) -> RETRORSINE
TGR (biochemical pActivity 4.3); RORC (biochemical pActivity 4.9); DGKA (cellular pActivity 5.37) -> AMB639752
TGR (biochemical pActivity 4.3); THRB (biochemical pActivity 7.5); MAPT (biochemical pActivity 5.0) -> PD229675
TGR (biochemical pActivity 4.3); TIM10 (biochemical pActivity 5.58); TIM23 (biochemical pActivity 5.52) -> ML096 Analog
TGR (biochemical pActivity 4.35) -> PD014673
TGR (biochemical pActivity 4.35) -> OBACUNONE
TGR (biochemical pActivity 4.35) -> WAY-627000
TGR (biochemical pActivity 4.35) -> PD228064
TGR (biochemical pActivity 4.35) -> PD228135
TGR (biochemical pActivity 4.35) -> PD230918
TGR (biochemical pActivity 4.35) -> PD231060
TGR (biochemical pActivity 4.35) -> PD232809
TGR (biochemical pActivity 4.35); ALDH1A1 (biochemical pActivity 4.4) -> PD226029
